Organism: Danio rerio
Source: FishEnrichr library Anatomy GeneRIF Predicted zscore
Set type: genes predicted for the term from their co-expression with genes already linked to it

Genes (39):
boc, zbtb16a, dvl2, clint1a, brd2a, cxcr4a, cdx4, vrtn, hnf1ba, sae1, vox, etv4, gpc4, wls, yap1, fzd7b, snw1, mych, bmp2b, ren, sox11a, foxg1a, tbx16, dla, sfrp1a,
sox3, apela, slc26a6l1, olig4, ccnd1, pbx4, fbl, hdac1, pou5f3, dld, her8a, tfap2a, smo, her7

Gene list: neuromast support cell
